Organism: Drosophila melanogaster
Source: FlyBase phenotype annotations (phenotypic class, or the anatomical structure affected)

Genes whose perturbation gives this phenotype (10):
- bsd (back seat driver): bsd<1> (embryonic stage) PMID:35140224
- CG32121 (uncharacterized protein): tono<ΔZFs-HA> (P-stage) PMID:39163855; tono<ΔBTB-HA> (P-stage) PMID:39163855
- fon (fondue): fon<MB11923> (wandering third instar larval stage) PMID:27585844
- hoip (hoi-polloi): hoip<1> (embryonic stage) PMID:26293307
- hpo (hippo): hpo<4A-431T.αTub84B.FRT.Tag:FLAG> (pupal stage, somatic clone - tissue specific) PMID:33404503
- klar (klarsicht): klar<Δ1-18> (third instar larval stage) PMID:28716842
- koi (klaroid): koi<80> (third instar larval stage) PMID:28716842
- kud (kuduk): kud<KO> (third instar larval stage) PMID:28716842
- Mhc (Myosin heavy chain): Mhc<DA2B> (adult stage) PMID:32799913; Mhc<DA1> (adult stage) PMID:32799913
- Svip (small VCP interacting protein): Svip<KO> (adult stage) PMID:33479240

Phenotype: myotube
Multinucleated muscle cell formed by several fusion events between fusion competent myoblasts and one founder cell. The size of a myotube is correlated to the number of fusion competent cells that fuse with a founder cell or developing myotube.
Identifier: FBbt:00005812
Synonyms: muscle fiber; myofiber; myofibril
Parent terms: is a muscle cell
